Curated gene-disease associations, Comparative Toxicogenomics Database
Organism: Homo sapiens

PARKINSON DISEASE 19A, JUVENILE-ONSET: DNAJC6 (OMIM 615528)
PARKINSON DISEASE 20, EARLY-ONSET: SYNJ1 (OMIM 615530)
PARKINSON DISEASE 22, AUTOSOMAL DOMINANT: CHCHD2 (OMIM 616710)
PARKINSON DISEASE 23, AUTOSOMAL RECESSIVE EARLY-ONSET: VPS13C (OMIM 616840)
PARKINSON DISEASE 5, AUTOSOMAL DOMINANT, SUSCEPTIBILITY TO: UCHL1 (OMIM 613643)
PARKINSON DISEASE 8, AUTOSOMAL DOMINANT: LRRK2 (OMIM 607060)
PARKINSONISM WITH SPASTICITY, X-LINKED: ATP6AP2 (OMIM 300911)
PEELING SKIN WITH LEUKONYCHIA, ACRAL PUNCTATE KERATOSES, CHEILITIS, AND KNUCKLE PADS: CAST (OMIM 616295)
PEHO syndrome: ZNHIT3 (OMIM 260565)
PERIODIC FEVER, MENSTRUAL CYCLE-DEPENDENT: HTR1A (OMIM 614674)
PERIPHERAL NEUROPATHY WITH VARIABLE SPASTICITY, EXERCISE INTOLERANCE, AND DEVELOPMENTAL DELAY: TRMT5 (OMIM 616539)
PERIPHERAL NEUROPATHY, MYOPATHY, HOARSENESS, AND HEARING LOSS: MYH14 (OMIM 614369)
PEROXISOME BIOGENESIS DISORDER 10A (ZELLWEGER): PEX3 (OMIM 614882)
PEROXISOME BIOGENESIS DISORDER 10B: PEX3 (OMIM 617370)
PEROXISOME BIOGENESIS DISORDER 11A (ZELLWEGER): PEX13 (OMIM 614883)
PEROXISOME BIOGENESIS DISORDER 11B: PEX13 (OMIM 614885)
PEROXISOME BIOGENESIS DISORDER 12A (ZELLWEGER): PEX19 (OMIM 614886)
PEROXISOME BIOGENESIS DISORDER 13A (ZELLWEGER): PEX14 (OMIM 614887)
PEROXISOME BIOGENESIS DISORDER 14B: PEX11B (OMIM 614920)
PEROXISOME BIOGENESIS DISORDER 2A (ZELLWEGER): PEX5 (OMIM 214110)
PEROXISOME BIOGENESIS DISORDER 2B: PEX5 (OMIM 202370)
PEROXISOME BIOGENESIS DISORDER 3A (ZELLWEGER): PEX12 (OMIM 614859)
PEROXISOME BIOGENESIS DISORDER 4A (ZELLWEGER): PEX6 (OMIM 614862)
PEROXISOME BIOGENESIS DISORDER 4B: PEX6 (OMIM 614863)
PEROXISOME BIOGENESIS DISORDER 5A (ZELLWEGER): PEX2 (OMIM 614866)
PEROXISOME BIOGENESIS DISORDER 5B: PEX2 (OMIM 614867)
PEROXISOME BIOGENESIS DISORDER 6A (ZELLWEGER): PEX10 (OMIM 614870)
PEROXISOME BIOGENESIS DISORDER 6B: PEX10 (OMIM 614871)
PEROXISOME BIOGENESIS DISORDER 7A (ZELLWEGER): PEX26 (OMIM 614872)
PEROXISOME BIOGENESIS DISORDER 7B: PEX26 (OMIM 614873)
PEROXISOME BIOGENESIS DISORDER 8A (ZELLWEGER): PEX16 (OMIM 614876)
PEROXISOME BIOGENESIS DISORDER 8B: PEX16 (OMIM 614877)
PEROXISOME BIOGENESIS DISORDER 9B: PEX7 (OMIM 614879)
PERRAULT SYNDROME 3: CLPP (OMIM 614129)
PHEOCHROMOCYTOMA/PARAGANGLIOMA SYNDROME 4: SDHB (OMIM 115310)
PHEOCHROMOCYTOMA/PARAGANGLIOMA SYNDROME 5: SDHA (OMIM 614165)
PHOSPHOSERINE PHOSPHATASE DEFICIENCY: PSPH (OMIM 614023)
PIGMENTED NODULAR ADRENOCORTICAL DISEASE, PRIMARY, 3: PDE8B (OMIM 614190)
PIGMENTED NODULAR ADRENOCORTICAL DISEASE, PRIMARY, 4: PRKACA (OMIM 615830)
PITT-HOPKINS-LIKE SYNDROME 2: NRXN1 (OMIM 614325)
